PATJ (Homo sapiens): relations recorded in curated interaction databases

PATJ interacts with ADGRB1 (BioGRID) [PMID 23782696]; AFDN (BioGRID) [PMID 34079125]; AMOT (IntAct/BioGRID) [PMID 16678097, 21481793, 24255178, 34079125]; AMOTL1 (IntAct) [PMID 28514442]; AMOTL2 (IntAct/BioGRID) [PMID 24255178]; ANAPC15 (IntAct/BioGRID) [PMID 26496610]; ANLN (BioGRID) [PMID 31586073]; ARHGAP17 (BioGRID) [PMID 16678097, 35831314]; ARHGAP45 (IntAct) [PMID 28514442]; ATG16L1 (BioGRID) [PMID 37689310]; AZGP1 (IntAct) [PMID 28514442]; BAP1 (BioGRID) [PMID 35446349]; BCAP31 (IntAct) [PMID 28514442]; C2CD4B (BioGRID) [PMID 33961781]; CACNG2 (HPRD) [PMID 16637659]; CAPZA1 (BioGRID) [PMID 35831314]; CAPZB (BioGRID) [PMID 35831314]; CD2AP (BioGRID) [PMID 35831314]; CDH1 (BioGRID) [PMID 25468996]; CEP170P1 (IntAct/BioGRID) [PMID 26496610]; CEP57L1 (BioGRID) [PMID 32296183]; CFTR (IntAct) [PMID 36012204]; CINP (BioGRID) [PMID 32296183]; CIT (BioGRID) [PMID 31586073]; CLDN1 (IntAct/BioGRID/HPRD) [PMID 12021270].
PATJ interacts with CNKSR2 (HPRD) [PMID 16637659]; CNOT9 (IntAct) [PMID 28514442]; COPS5 (IntAct) [PMID 18850735]; CRB1 (IntAct/HPRD) [PMID 11927608]; CRB3 (HPRD) [PMID 11964389, 12527193]; CRIPT (HPRD) [PMID 16637659]; DDX18 (IntAct/HPRD) [PMID 16169070]; DTX2 (BioGRID) [PMID 35198878]; DYRK2 (IntAct) [PMID 32707033]; EEF1A2 (IntAct) [PMID 28514442]; EEF1AKMT3 (BioGRID) [PMID 33961781]; EPB41L4A (BioGRID) [PMID 34079125]; ESR1 (IntAct/BioGRID) [PMID 31527615]; ESR2 (BioGRID) [PMID 29509190]; F2RL2 (IntAct) [PMID 17235357]; FAM124A (BioGRID) [PMID 33961781]; FHL2 (BioGRID) [PMID 33961781]; FLOT1 (BioGRID) [PMID 34079125]; FRMD6 (IntAct) [PMID 28514442]; GBA1 (IntAct/BioGRID) [PMID 26496610]; GIPC2 (BioGRID) [PMID 32296183]; GJB2 (IntAct/BioGRID) [PMID 26496610]; GLDC (BioGRID) [PMID 34244482]; GLS2 (HPRD) [PMID 16637659]; GNB1 (IntAct) [PMID 28514442].
PATJ interacts with GNB4 (IntAct) [PMID 28514442]; GRIN2A (HPRD) [PMID 9647694]; GRIN2B (HPRD) [PMID 9647694]; GRIN2C (HPRD) [PMID 9647694]; GRIN2D (HPRD) [PMID 9647694]; H2AX (IntAct) [PMID 28514442]; H2AZ1 (IntAct) [PMID 28514442]; HDAC7 (BioGRID) [PMID 32296183]; HNRNPL (BioGRID) [PMID 28611215]; HOMER1 (IntAct/BioGRID) [PMID 28514442, 32296183]; HOMER2 (IntAct) [PMID 28514442]; HOMER3 (IntAct/BioGRID) [PMID 28514442, 33961781]; HOOK2 (IntAct) [PMID 34882091]; HRAS (BioGRID) [PMID 30639242]; HSF2 (IntAct/BioGRID) [PMID 26496610]; KCNA4 (HPRD) [PMID 16637659]; KCNJ10 (HPRD) [PMID 9647694]; KCNJ15 (HPRD) [PMID 9647694]; KCNJ2 (HPRD) [PMID 16637659]; KIF1B (HPRD) [PMID 16637659]; KRAS (BioGRID) [PMID 30639242]; KRT6C (IntAct) [PMID 28514442]; LATS1 (IntAct/BioGRID) [PMID 24255178, 34079125]; LATS2 (BioGRID) [PMID 24255178]; LIN7A (IntAct/BioGRID) [PMID 24366813, 28514442].
PATJ interacts with LIN7B (IntAct/BioGRID) [PMID 28514442, 33961781]; LIN7C (IntAct/BioGRID) [PMID 26186194, 28514442, 33961781]; LURAP1 (BioGRID) [PMID 33961781]; MAGI1 (IntAct) [PMID 28514442]; MAPK12 (HPRD) [PMID 16637659]; MPP7 (BioGRID) [PMID 35831314]; MYCBP (IntAct) [PMID 28514442]; NECAB2 (BioGRID) [PMID 32296183]; NF2 (IntAct) [PMID 21481793, 28514442]; NLGN2 (HPRD) [PMID 9647694]; NRXN2 (HPRD) [PMID 9647694]; OCLN (BioGRID) [PMID 34079125]; PALS1 (IntAct/BioGRID/HPRD) [PMID 11927608, 12527193, 21481793, 24366813, 28514442, 33961781 and 1 more]; PARD3 (BioGRID/HPRD) [PMID 17235357, 34079125]; PARD6A (IntAct) [PMID 17057644]; PAX6 (HPRD) [PMID 16637659]; PCDHAC2 (IntAct/BioGRID) [PMID 28514442, 33961781]; PHYH (BioGRID) [PMID 32296183]; PKHD1 (BioGRID/HPRD) [PMID 17235357, 34079125]; PKP4 (IntAct) [PMID 29144123, 30126976]; PLEKHG5 (IntAct) [PMID 28514442]; PRC1 (BioGRID) [PMID 31586073]; PRDM16 (HPRD) [PMID 16637659]; PRKCA (IntAct) [PMID 17235357]; PRKN (BioGRID) [PMID 35256949].
PATJ interacts with PSMD14 (BioGRID) [PMID 30745168]; RAB32 (IntAct/BioGRID) [PMID 26496610]; RHOA (BioGRID) [PMID 31871319]; RHOB (BioGRID) [PMID 34079125]; RNASEH2A (IntAct/BioGRID) [PMID 26496610]; RNF146 (BioGRID) [PMID 27521426]; RNF166 (IntAct/BioGRID) [PMID 26186194, 28514442, 33961781]; RPL26L1 (IntAct) [PMID 28514442]; SAV1 (IntAct/BioGRID) [PMID 24255178]; SCN4A (HPRD) [PMID 16637659]; SCN5A (HPRD) [PMID 16637659]; SH3KBP1 (BioGRID) [PMID 35831314]; SLC33A1 (IntAct/BioGRID) [PMID 26496610]; SLC51A (BioGRID) [PMID 26496610]; SNCA (IntAct/BioGRID) [PMID 26496610]; TANC1 (IntAct) [PMID 29144123, 30126976]; TJP3 (IntAct/BioGRID/HPRD) [PMID 12021270]; TMA16 (IntAct) [PMID 28514442]; TNIP2 (BioGRID) [PMID 27609421]; TP53RK (IntAct/BioGRID) [PMID 23455922]; TRIM16 (HPRD) [PMID 11872753]; TUBB1 (IntAct) [PMID 28514442]; USP14 (BioGRID) [PMID 30425250]; VASP (BioGRID) [PMID 34079125]; VIRMA (BioGRID) [PMID 29507755].
PATJ interacts with WWC1 (BioGRID) [PMID 28720576, 33961781]; WWP1 (BioGRID) [PMID 34404733]; WWP2 (BioGRID) [PMID 31048545]; YAP1 (IntAct/BioGRID) [PMID 24255178, 24366813, 25796446, 26933062, 27684187, 28514442 and 1 more]; YWHAG (IntAct/BioGRID) [PMID 36931259]; YWHAH (IntAct/BioGRID) [PMID 36931259].
PATJ is in a complex with AMOT (CORUM) [PMID 16678097]; AMOTL1 (CORUM) [PMID 16678097]; AMOTL2 (CORUM) [PMID 16678097]; ARHGAP17 (CORUM) [PMID 16678097]; CAPZA1 (CORUM) [PMID 16678097]; CAPZB (CORUM) [PMID 16678097]; CD2AP (CORUM) [PMID 16678097]; CRB1 (IntAct/CORUM) [PMID 11927608, 14681455, 28424578, 32411799]; CRB2 (IntAct) [PMID 14681455, 19625503, 26404741, 32411799]; CRB3 (IntAct) [PMID 14681455, 16129888, 19625503, 32411799]; MPDZ (CORUM) [PMID 16678097]; MPP7 (CORUM) [PMID 16678097]; PALS1 (IntAct/CORUM) [PMID 11927608, 14681455, 16129888, 16678097, 19625503, 26404741 and 2 more]; SH3KBP1 (CORUM) [PMID 16678097].